Organism: Homo sapiens
Source: MSigDB 2026.2.Hs, GO biological process

Members (26):
AKR1C3, CCL2, CD160, CD40, CD40LG, ECSCR, F3, FASLG, GPER1, HLA-G, ITGA4, MIR101-1, MIR125A, MIR132, MIR15A, MIR24-1, MIR375, NGFR, PDCD4, PLCG1, PRKCI, PTPN1, RGCC, TGFB1, THBS1,
XBP1

Set: GOBP_POSITIVE_REGULATION_OF_ENDOTHELIAL_CELL_APOPTOTIC_PROCESS
positive regulation of endothelial cell apoptotic process
Exact source: GO:2000353
